GO term: positive regulation of DNA binding
Species: Bos taurus
Database: Gene Ontology annotations
Description: Any process that increases the frequency, rate or extent of DNA binding. DNA binding is any process in which a gene product interacts selectively with DNA (deoxyribonucleic acid).
Identifier: GO:0043388
Synonyms: up regulation of DNA binding; up-regulation of DNA binding; upregulation of DNA binding
Parent terms: is a positive regulation of binding; is a regulation of DNA binding
Child terms with annotated genes: positive regulation of transcription regulatory region DNA binding (1)
Aspect: biological process
Evidence codes: ISS sequence or structural similarity

Genes annotated directly (2):
- HES1 (hes family bHLH transcription factor 1): involved in, ISS
- TXN (thioredoxin): involved in, ISS

Further genes annotated to more specific terms (1):
GATA3
